TET3 (tet methylcytosine dioxygenase 3)
Homo sapiens, TransmiR v3, ChIP-seq

Level 1: binding at a predicted promoter (3):
- hsa-mir-12136
- hsa-mir-10396a
- hsa-mir-3648-2

Level 2: binding at a promoter supported by high-throughput data (1):
hsa-mir-4485
